# negative regulation of tolerance induction

Organism: Mus musculus
Source: Gene Ontology annotations
Aspect: biological process
Evidence codes: IMP mutant phenotype

Any process that stops, prevents, or reduces the frequency, rate, or extent of tolerance induction.

Genes annotated directly (1):
- Pdcd1 (programmed cell death 1): acts upstream of or within, IMP PMID:23636058

Further genes annotated to more specific terms (1):
- Cd86 (CD86 antigen)

Identifier: GO:0002644
Synonyms: down regulation of tolerance induction; down-regulation of tolerance induction; downregulation of tolerance induction
Parent terms: is a regulation of tolerance induction; is a negative regulation of immune system process; is a negative regulation of developmental process; is a negative regulation of multicellular organismal process
Regulates: negatively regulates tolerance induction
Child terms with annotated genes: negative regulation of T cell tolerance induction (1); negative regulation of lymphocyte anergy (1)
